Organism: Rattus norvegicus
Source: Rat Genome Database disease ontology annotations
Evidence codes: ISO sequence orthology; ISS sequence or structural similarity

Genes annotated directly (12):
- Nphp4 (nephrocystin 4): ISO from ClinVar PMID:25741868
- Kmt2d (lysine methyltransferase 2D): ISO from ClinVar
- Puf60 (poly-U binding splicing factor 60): ISO from ClinVar PMID:25741868
- Chd2 (chromodomain helicase DNA binding protein 2): ISS from MouseDO
- Kdm6a (lysine demethylase 6A): ISO from ClinVar PMID:28492532
- Wdr11 (WD repeat domain 11): ISO from ClinVar PMID:25741868
- Ep300 (EP300 lysine acetyltransferase): ISO from ClinVar
- Tnfrsf1a (TNF receptor superfamily member 1A): ISO from ClinVar
- Sema3e (semaphorin 3E): ISO from ClinVar PMID:15235037
- Tp53 (tumor protein p53): ISS from MouseDO
- Chd7 (chromodomain helicase DNA binding protein 7): ISO from OMIM; ISO from ClinVar PMID:10590394; ISO PMID:16207732; 8 more
- Bmp4 (bone morphogenetic protein 4): ISO PMID:22658483

Disease: CHARGE syndrome
A syndrome that is characterized by a pattern of congenital anomalies including choanal atresia and malformations of the heart, inner ear, and retina.
Identifier: DOID:0050834
Synonyms: CHARGE association; CHARGE Association--Coloboma, Heart Anomaly, Choanal Atresia, Retardation, Genital and Ear Anomalies; CHARGE Associations; CHARGE Syndromes; CHD7-RELATED CHARGE SYNDROME; familial CHARGE syndrome
Parent terms: is a syndrome; is a Multiple Abnormalities
